Disease: orofaciodigital syndrome XVII
Species: Rattus norvegicus
Database: Alliance of Genome Resources disease annotations
Description: An orofaciodigital syndrome that has material basis in homozygous mutation in the INTU gene on chromosome 4q28.
Identifier: DOID:0080289
Synonyms: OFD17; OFDS XVII; oral-facial-digital syndrome, type XVII; OROFACIODIGITAL SYNDROME 17
Parent terms: is a autosomal recessive disease; is a orofaciodigital syndrome
Evidence codes: IEA electronic annotation

Associated genes (1):
- Intu (inturned planar cell polarity protein): implicated via orthology, IEA based on INTU (Hsa)
